Organism: Drosophila melanogaster
Source: Gene Ontology annotations
Aspect: biological process
Further genes annotated only to more specific terms: 307
Evidence codes: IBA biological aspect of ancestor; IEA electronic annotation; IGI genetic interaction; IMP mutant phenotype; NAS non-traceable author statement; TAS traceable author statement

Genes annotated directly (16):
- barr (barren): involved in, IMP PMID:9927461
- Dg (Dystroglycan): involved in, IBA
- Drak (Death-associated protein kinase related): involved in, IGI with Rok PMID:20573980
- ed (echinoid): involved in, IMP PMID:16854971
- Egfr (Epidermal growth factor receptor): involved in, IMP PMID:9927461
- Eip63E (Ecdysone-induced protein 63E): involved in, IMP PMID:10772789
- fand (fandango): involved in, IMP PMID:9927461
- Moe (Moesin): involved in, TAS PMID:15183186
- Patj (patj): involved in, TAS PMID:12565697
- raw (raw): involved in, IMP PMID:9927461
- sdt (stardust): involved in, NAS PMID:12565697
- tal-1A (tarsal-less 1A): involved in, IGI with FB:FBgn0087003 PMID:17486114
- tal-2A (tarsal-less 2A): involved in, IGI with FB:FBgn0087003 PMID:17486114
- tal-3A (tarsal-less 3A): involved in, IGI with FB:FBgn0087003 PMID:17486114
- tal-AA (tarsal-less AA): involved in, IGI with FB:FBgn0087003 PMID:17486114
- thr (three rows): involved in, IMP PMID:9927461

Genes annotated directly: involved in, IEA (13):
Abl Ack-like Kr Btk Ack ttk Shark Csk FER Src42A prg Src64B hop

GO term: morphogenesis of an epithelium
The process in which the anatomical structures of epithelia are generated and organized. An epithelium consists of closely packed cells arranged in one or more layers, that covers the outer surfaces of the body or lines any internal cavity or tube.
Identifier: GO:0002009
Synonyms: epithelium morphogenesis
Parent terms: is a tissue morphogenesis; part of epithelium development
Child terms with annotated genes: morphogenesis of a polarized epithelium (96); morphogenesis of an epithelial sheet (15); heart rudiment morphogenesis (1); anterior midgut (ectodermal) morphogenesis (4); morphogenesis of embryonic epithelium (123); morphogenesis of follicular epithelium (49); morphogenesis of larval imaginal disc epithelium (7); epidermis morphogenesis (5); convergent extension (9); epithelial tube morphogenesis (114); morphogenesis of an epithelial fold (10); morphogenesis of a branching epithelium (63)
